Organism: Homo sapiens
Source: ChEA3 tissue library, lung
Content: genes co-expressed with the factor in samples of this tissue

Co-expressed genes (300):
NCR3, ARHGAP25, PRKCH, EOMES, PRF1, CD247, PTGDR, MATK, GNG2, SKAP1, SAMD3, GZMH, NKG7, RASSF1, PRKCQ, PTGER2, CYFIP2, ADGRG5, CDC42SE2, PYHIN1, CST7, RASGRP1, IKZF1, AOAH, FGFBP2,
FYN, DUSP2, ARHGEF3, SELPLG, SH2D2A, RASSF5, DENND1C, HERPUD2, PIM1, ARL4C, CD244, RAC2, KLRK1, SNAI3, GZMM, FCMR, RP11-23J18.1, TOMM20P2, PVRIG, CD48, FCRL6, GFI1, PTGER4, DEF6, INPP5D,
IFITM1, GIMAP7, CTSW, LCK, LY9, ZAP70, LCP1, ITGB2, STAT4, PTPN4, GNLY, TRGC2, RHOH, SASH3, P2RY8, PPP3CC, LIME1, TNFRSF1B, NFATC2, FGD3, ITGB7, PRDM1, SYTL3, RNF166, S1PR4,
IL2RG, S1PR5, RASAL3, PLEKHF1, ORAI1, ITGAL, RUNX3, IL10RA, STK17A, PTPRC, TRGV7, SH2D1A, KLRF1, IL2RB, HCST, PIK3IP1, TAP1, PPP2R5C, KLRG1, TRGC1, CX3CR1, AL078584.1, PLCL2, CCL4, MYO1G,
BTG1, FAM53B, PSTPIP1, GIMAP4, IL21R, TBC1D10C, KLRC4, PTPRCAP, JAKMIP1, ITGA4, SCML4, MAP4K1, APBB1IP, CYTIP, FCRL3, ZNF831, ACAP1, SNX20, GZMB, CD96, CD53, IL27RA, IL16, TRBC1, CCSER2,
PTPN7, CRLF3, TRAF3IP3, P2RY10, TRBC2, RORA, RP11-705C15.2, KLHL28, ICAM3, AC013264.1, FASLG, PTPN22, LSP1, CD3E, ARHGAP9, PNRC1, STK10, ADGRE5, NHERF1, APOBEC3G, RCSD1, SLAMF7, KIR2DL3, WNT1, GIMAP1,
RGS14, ITK, ABI3, GAB3, CIDEB, TRGV10, GPR174, TERF2IP, TGFBR3, KIR3DL2, HLA-C, SP140, LIMD2, MOB3A, DENND2D, CD5, CORO1A, KLRC1, SIGLEC17P, PEBP1P3, PITPNC1, TAGAP, KLRC4-KLRK1, GPR65, CORO7,
NCR1, TIGIT, CLEC2B, CBLB, SUN2, ZC3HAV1, CALHM2, CRTAM, PATL2, LEPROTL1, SLA, SOCS1, IL12RB2, MBP, TRGV9, GIMAP1-GIMAP5, CD8B, RP11-75L1.2, ISG20, BTN3A1, RP4-742C19.12, SARAF, KMT2E, LYSMD2, PARP8,
ARID5A, TRGV8, CD37, EVI2A, ARAP2, ARF6, TAPBP, CD69, BCL11B, ARHGAP45, ARHGAP30, PLAC8, TRAT1, MAT2B, IPCEF1, CMTM3, TSC22D3, RP4-583P15.14, NMUR1, RETREG3, CXCR4, STK4, HLA-B, TXK, NSMCE3,
KCNA3, SMAP2, ELF1, TNFSF8, GABPB1, SIT1, PIK3R5, CD2, RNF4, FTH1P22, CD8A, HLA-A, ARHGDIB, PPP1R16B, CEP85L, LITAF, GPR18, KLRD1, CMC1, PRKACB, GPR171, TTC38, PIK3R1, TRGV4, IQGAP2,
DOK2, BMAL1, TRAC, RAB8B, GPR68, PIK3CD, TNFSF14, CLEC2D, GIMAP2, RP11-61L23.2, C16orf54, SEPTIN1, DUSP10, ADAM8, IGFLR1, APOBEC3H, HCLS1, PRR5L, LTB, NLRC3, CCND3, PRKCB, IL32, IRF1, ANKRD44,
DEDD2, ELMO2, NME8, FNBP1, ADA, KLRC3, SIDT1, ID2, LAG3, EVI2B, TOX, CCDC69, KRT8P34, IGHV1OR15-1, RP11-294C11.4, GYPC, ZNF394, SHISA5, ZFP36L2, GBP2, MEI1, SIPA1, CD3D, LPXN, ARRDC5

Transcription factor: TBX21 (T-box transcription factor 21)
